Organism: Xenopus tropicalis
Source: Alliance of Genome Resources disease annotations
Evidence codes: IEA electronic annotation

Associated genes (1):
- cfap52 (cilia and flagella associated protein 52): implicated via orthology, IEA based on CFAP52 (Hsa)

Disease: visceral heterotaxy 10
A visceral heterotaxy that is characterized by a failure to generate normal left-right visceral asymmetry during embryogenesis, which can result in heterotaxy syndrome or situs inversus totalis and that has material basis in homozygous mutation in the CFAP52 gene on chromosome 17p13.
Identifier: DOID:0051024
Synonyms: autosomal visceral heterotaxy 10 with male infertility; HTX10; Visceral Heterotaxy 10, Autosomal
Parent terms: is a autosomal recessive disease; is a male infertility; is a Visceroatrial Heterotaxy, Autosomal Recessive
